GO term: mitochondrial outer membrane permeabilization involved in programmed cell death
Species: Homo sapiens
Database: Gene Ontology annotations
Description: The process by which the mitochondrial outer membrane becomes permeable to the passing of proteins and other molecules from the intermembrane space to the cytosol as part of a programmed cell death process.
Identifier: GO:1902686
Synonyms: mitochondrial outer membrane permeabilization during programmed cell death; mitochondrion outer membrane permeabilization involved in programmed cell death; positive regulation of mitochondrial membrane permeability involved in PCD; positive regulation of mitochondrial membrane permeability involved in programmed cell death; positive regulation of transport across mitochondrial membrane involved in PCD; positive regulation of transport across mitochondrial membrane involved in programmed cell death
Parent terms: is a positive regulation of mitochondrial membrane permeability; part of programmed cell death
Child terms with annotated genes: positive regulation of mitochondrial membrane permeability involved in apoptotic process (11)
Aspect: biological process
Evidence codes: IEA electronic annotation; IMP mutant phenotype

Genes annotated directly (2):
- SPG7 (SPG7 matrix AAA peptidase subunit, paraplegin): involved in, IMP PMID:26387735; IEA
- PPIF (peptidylprolyl isomerase F): involved in, IMP PMID:26387735

Further genes annotated to more specific terms (11):
ATF2, BLOC1S2, BNIP3, MIR29A, MIR29B1, MIR29C, RHOT1, RHOT2, RTL10, STPG1, VDAC2
